serine protease inhibitor complex
Sus scrofa, Gene Ontology annotations

A heterodimeric protein complex that contains a serine protease inhibitor and a protease; formation of the complex inhibits serine protease activity.

Identifier: GO:0097180
Synonyms: serine-type endopeptidase inhibitor complex; serpin complex
Parent terms: is a protease inhibitor complex
Child terms with annotated genes: protein C inhibitor-TMPRSS7 complex (1); protein C inhibitor-TMPRSS11E complex (1); protein C inhibitor-PLAT complex (1); protein C inhibitor-PLAU complex (1); protein C inhibitor-thrombin complex (1); protein C inhibitor-KLK3 complex (1); protein C inhibitor-plasma kallikrein complex (1); protein C inhibitor-coagulation factor V complex (1); protein C inhibitor-coagulation factor Xa complex (1); protein C inhibitor-coagulation factor XI complex (1)
Aspect: cellular component
Evidence codes: IEA electronic annotation

Genes annotated directly (3):
- PLAT (plasminogen activator, tissue type): part of, IEA
- SERPINE1 (serpin family E member 1): part of, IEA
- KLK8 (kallikrein related peptidase 8): part of, IEA

Further genes annotated to more specific terms (1):
- SERPINA5 (serpin family A member 5)
